microRNA set: cofilin-actin rod (GO:0090732)
Species: Mus musculus
Database: miEAA, GO Annotations indirect mature

microRNAs (1):
mmu-miR-541-5p
